Set: Epidermolysis bullosa simplex with circinate migratory erythema ORPHA:158681
Species: Homo sapiens
Database: Enrichr library Orphanet Augmented 2021
Set type: genes associated with a disease
Resource: http://www.orphadata.org/

Genes (101):
ADGRF4, ALDH3B2, ANXA8, ANXA8L1, ATP5MC1P6, C1orf116, CALML3, CALML5, CAPNS2, CD164L2, CERS3, CLCA2, COL17A1, CRCT1, CWH43, DSC3, DSG3, DUOX1, DUOXA1, EHF, FAM25A, FAT2, FGFBP1, FOXN1, FXYD3,
GJB3, GJB4, GJB5, GPR87, GSDMC, IGFL1, IL20RB, IRF6, IVL, KLK10, KLK11, KLK5, KLK7, KLK8, KLK9, KRT13, KRT14, KRT15, KRT16, KRT16P3, KRT16P4, KRT16P5, KRT16P6, KRT17, KRT4,
KRT5, KRT6A, KRT6B, KRT6C, KRT75, KRT78, KRTDAP, LAMC2, LCE1C, LCE3D, LCE3E, LGALS7, LGALS7B, LIPK, LY6D, NECTIN4, PGLYRP3, PGLYRP4, PI3, PKP1, PNLIPRP3, RAET1L, RNASE7, RPTN, S100A14,
S100A2, S100A7, SCEL, SDR16C5, SERPINB13, SERPINB3, SERPINB4, SERPINB5, SFN, SLPI, SPRR1A, SPRR1B, SPRR2A, SPRR2D, SPRR2E, SPRR3, SPRR4, SYT8, TACSTD2, TMPRSS11E, TNS4, TP53AIP1, TP63, TRIM29, WFDC5,
ZNF750
